ZNF230 (Homo sapiens): relations recorded in curated interaction databases

ZNF230 interacts with CCDC125 (IntAct/BioGRID) [PMID 32296183]; CCDC136 (IntAct/BioGRID) [PMID 25416956, 32296183]; CCNDBP1 (IntAct/BioGRID) [PMID 25416956]; CUL3 (BioGRID) [PMID 35563538]; FSD2 (IntAct/BioGRID) [PMID 25416956]; GOLGA6L9 (IntAct/BioGRID) [PMID 32296183]; HNF4A (BIND) [PMID 14988562]; KRT40 (IntAct/BioGRID) [PMID 25416956]; MAX (BIND) [PMID 12808131]; MDFI (IntAct/BioGRID) [PMID 25416956]; MTUS2 (IntAct/BioGRID) [PMID 32296183]; NDEL1 (IntAct/BioGRID) [PMID 17043677]; TAF1 (BIND) [PMID 12808131].